Organism: Drosophila melanogaster
Source: FlyBase phenotype annotations (phenotypic class, or the anatomical structure affected)

Genes whose perturbation gives this phenotype (1):
- Dr (Drop): Dr<Δ68> PMID:9486795

Phenotype: muscle cell of abdominal 7 ventral acute muscle 1
Any muscle cell (FBbt:00005074) that is part of some abdominal 7 ventral acute muscle 1 (FBbt:00058718).
Identifier: FBbt:00000914
Synonyms: A7 VA1 cell
Parent terms: is a muscle cell of A1-7 ventral acute muscle 1; is a abdominal 7 ventral acute muscle cell; part of abdominal 7 ventral acute muscle 1
